Gene set: DMC1 human tf ARCHS4 coexpression
Species: Homo sapiens
Database: Enrichr library ARCHS4 TFs Coexp
Set type: genes whose expression correlates most with the named gene across public RNA-seq samples
Resource: http://amp.pharm.mssm.edu/archs4

Genes (299):
SLC35E3, RP11-382D8.5, RP11-762H8.2, RP11-2I17.1, SPMIP8, PRR19, QTRT2, FAAP24, SLC26A8, CTD-2521M24.4, INPP5B, C4orf36, RBM22P2, TFAP4, NKAP, ARL17B, TMEM116, SLC68A1, NPFFR1, LHFPL5, BNIP3P28, ZNF714, LPO, AP006285.2, RPS2P45,
TMEM266, LINC03042, GYG2P1, ZDHHC15, AP006285.1, ZBTB8A, RP11-266L9.1, RP11-74M13.4, ZNF556, RP11-551L14.4, AC004386.4, ACBD7, TCF23, RSKR, GBP1P1, TMC7, MTHFD2P1, C2orf92, CNR2, AMD1P4, ZBTB25, ANKRD54, OTUD6A, RNF222, TLCD2,
RP11-354K4.1, C1orf167, PKD1L2, ZNF793, SPATA6L, PCDHGA5, ZNF814, ZNF347, RPL5P26, TAF8, ZNF257, CFAP97D1, H2BC26, SPINK9, NANOG, RPL7AP31, ZNF99, LRMDA, POU2F3, ZNF713, HYKK, C12orf60, ZNF70, MAS1, TMEM192,
CHRNB3, ZNF716, C2orf81, ANKRD62, P2RX5-TAX1BP3, KRABD2, RP11-111M22.2, AC093107.7, KIR3DX1, ZNF891, RP11-586D19.1, OR7D2, KB-1980E6.2, RP11-270M14.1, OPRM1, RP11-153M7.3, CHST12, CTD-2206N4.4, MPLKIP, PDE4C, SETP5, RP11-266I3.1, MARVELD2, PDZD7, SETP22,
ADRA1A, RP11-515E23.1, HCAR1, DLEU1, FTH1P10, CNKSR3, SIGLEC11, RP11-307A17.2, ALG14, ZNF506, TMEM68, FAM221A, MEIOC, KIF6, FBXO43, FANCD2, RP11-566K19.12, CFAP74, AC111200.2, TPTE2P2, SCLY, ZNF611, RP11-804M7.1, USHBP1, YWHAQP5,
RPS6P20, SHOX, PRSS27, CHRNB4, RHBG, ZNF383, ZNF662, MYO15A, ADAM3A, WDR83, ZNF674, AC010287.1, AP4S1, SLC9B1, HNRNPA1P54, ZBTB8B, NICN1, NIM1K, NACAP5, MDS2, NUGGC, COX18, CTSLP2, PGBD4, ZNF396,
RP1-164F3.8, ZNF774, RP11-570L14.1, RP11-89K11.1, LCN15, LYRM4, GSTT4, SLC25A16, DISP2, HSPE1P10, ZNF90P3, CHRM5, IHO1, ZNF426, PFAS, CRYBB2P1, PTGES3L, XPNPEP3, ITGB1BP2, HERC2P5, CCDC57, RP11-15G8.1, MGC2752, LRRC74B, CTC-281F24.3,
PTGR2, ZNF382, ZNF850, LRRC37A9P, FLJ42102, DRC8, GSTO2, RPL17P25, ZNF345, AC110926.4, SLC9A4, ICA1L, RP13-130D24.1, SLC30A2, AC156455.2, ZNF527, ZNF665, HAUS8, HMGB1P39, BICRA, IZUMO2, TRIM72, NOS2P3, PLAG1, KCTD19,
ZSWIM7, GUSBP2, ZNF620, CCDC150, TRIM73, NEK5, AGBL4, PIGX, HYPK, MTND4P30, OLA1P3, ZNF969P, CHEK2, PAAF1, GTF2IP7, RAD52, HAP1, ZBTB3, SLC60A2, MORN3, MTCO1P25, SNX29P2, TSEN2, ATP1A4, WFDC1,
TSLIG3C, DMAC2L, CATSPER2, CENPK, CATIP, HMGB1P8, TSPAN10, ZNF557, ASB18, RPL31P63, ZNF835, CA5A, TMEM105, AC016712.1, CYP27C1, LYPD5, CFAP92, YTHDC1, TAPBP, ARSG, PRSS40A, CCNB3P1, MOGAT3, CYP20A1, TMEM239,
FOXL2NB, STEEP1, DDX50P1, MRPS17P1, ZNF829, UQCRHL, LCTL, AC010886.2, ZNF283, ZNF490, PDCD6IPP2, ZNF726, DYDC1, AS3MT, RP11-310N16.1, HSCB, CABP4, SLC14A2, ACOXL, ADGRF3, KCNG4, LRRC36, RPS6KA5, MPV17L, RAD51D,
SUZ12P1, GEMIN6, SEPTIN14, AC006509.7, HERC2P8, RP11-154D6.2, GTF2IRD2, PCBD2, GALR1, MYCBPAP, CCDC30, XKR9, PPP5D1P, TMEM213, FBXO48, F2RL3, AC009967.3, RP5-1000K24.2, CEACAM22P, NME6, SPC25, FAM9B, PCDHB1, ADGRD2
